GNG10 (Homo sapiens): relations recorded in curated interaction databases

GNG10 interacts with ANLN (BioGRID) [PMID 33961781]; BCAR1 (BioGRID) [PMID 33001583]; BTF3 (BioGRID) [PMID 33961781]; C1QL4 (IntAct/BioGRID) [PMID 28514442]; CCR1 (IntAct/BioGRID) [PMID 26186194, 28514442]; CLEC10A (BioGRID) [PMID 33961781]; ESR2 (BioGRID) [PMID 29509190]; FGG (BioGRID) [PMID 33961781]; FYTTD1 (IntAct/BioGRID) [PMID 26186194, 28514442]; GNA11 (BioGRID) [PMID 33961781]; GNA13 (BioGRID) [PMID 33961781]; GNAI1 (BioGRID) [PMID 26186194, 33961781]; GNAI2 (IntAct/BioGRID) [PMID 26186194, 28514442, 33961781]; GNAI3 (IntAct/BioGRID) [PMID 26186194, 28514442, 33961781]; GNAO1 (BioGRID) [PMID 33961781]; GNAQ (BioGRID) [PMID 33961781]; GNAS (BioGRID) [PMID 26186194, 33961781]; GNAZ (BioGRID) [PMID 33961781]; GNB1 (BioGRID/HPRD) [PMID 7665596, 12486123, 12782285, 16301321, 19168127, 33961781 and 1 more]; GNB2 (BioGRID/HPRD) [PMID 7665596, 12486123, 19168127, 19376773, 33961781]; GNB3 (BioGRID/HPRD) [PMID 12486123, 19168127, 22940628, 33961781]; GNB4 (BioGRID/HPRD) [PMID 12486123, 12782285, 33961781]; GNG11 (HPRD) [PMID 12486123]; GNG12 (HPRD) [PMID 12486123]; GNG13 (HPRD) [PMID 12486123].
GNG10 interacts with GNG2 (HPRD) [PMID 12486123]; GNG3 (HPRD) [PMID 12486123]; GNG4 (HPRD) [PMID 12486123]; GNG5 (HPRD) [PMID 12486123]; GNG8 (HPRD) [PMID 12486123]; GNGT1 (HPRD) [PMID 12486123]; GNGT2 (HPRD) [PMID 12486123]; GTF2E2 (BioGRID) [PMID 33961781]; HNRNPCL1 (BioGRID) [PMID 33961781]; KNSTRN (BioGRID) [PMID 33961781]; KRT16 (IntAct/BioGRID) [PMID 32296183]; KRT31 (IntAct/BioGRID) [PMID 25416956]; KRT34 (IntAct/BioGRID) [PMID 32296183]; KRT38 (IntAct/BioGRID) [PMID 25416956, 29892012, 31515488]; NME2 (HPRD) [PMID 12486123]; OTUD3 (BioGRID) [PMID 33961781]; PARVG (BioGRID) [PMID 33961781]; PCGF2 (BioGRID) [PMID 33961781]; PDCL (BioGRID) [PMID 33961781]; PPY (BioGRID) [PMID 33961781]; PSMD10 (BioGRID) [PMID 33961781]; RAMAC (BioGRID) [PMID 33961781]; SLC25A41 (IntAct/BioGRID) [PMID 26186194, 28514442]; SNAPC1 (BioGRID) [PMID 33961781]; TCF4 (IntAct/BioGRID) [PMID 25416956].
GNG10 interacts with TUBA1B (HPRD) [PMID 12486123]; UBR7 (BioGRID) [PMID 33961781]; ZDHHC23 (BioGRID) [PMID 33961781].
GNG10 is in a complex with GNAI1 (CORUM) [PMID 25733868]; GNAS (CORUM) [PMID 25733868]; GNB1 (CORUM) [PMID 25733868]; GNB2 (CORUM) [PMID 25733868]; GNB3 (CORUM) [PMID 25733868]; GNB4 (CORUM) [PMID 25733868]; GNB5 (CORUM) [PMID 25733868].